# truncated tail bud

Organism: Mus musculus
Source: Mouse Genome Informatics, Mammalian Phenotype annotations of single-gene genotypes

shortened tail bud that terminates in a blunt end (instead of a tapered end)

Genes whose perturbation gives this phenotype (1):
- Csnk2a1 (casein kinase 2, alpha 1 polypeptide): Csnk2a1<tm1Dcs>/Csnk2a1<tm1Dcs> PMID:17954558

Identifier: MP:0013180
Synonyms: short tail bud
Parent terms: is a abnormal tail bud morphology
